negative regulation of Ras protein signal transduction
Nakaseomyces glabratus CBS 138, Gene Ontology annotations

Any process that stops, prevents, or reduces the frequency, rate or extent of Ras protein signal transduction.

Identifier: GO:0046580
Synonyms: down regulation of Ras protein signal transduction; down-regulation of Ras protein signal transduction; downregulation of Ras protein signal transduction
Parent terms: is a regulation of Ras protein signal transduction; is a negative regulation of small GTPase mediated signal transduction
Regulates: negatively regulates Ras protein signal transduction
Aspect: biological process
Evidence codes: IEA electronic annotation

Genes annotated directly (2):
- CAGL0H07667g: acts upstream of or within, IEA
- PDE2 (3',5'-cyclic-nucleotide phosphodiesterase PDE2): acts upstream of or within, IEA
